microRNA set: EMP3
Species: Homo sapiens
Database: miEAA, NPInter mature

microRNAs (8):
- hsa-miR-423-5p
- hsa-miR-217-5p
- hsa-miR-224-5p
- hsa-miR-1224-3p
- hsa-miR-3184-3p
- hsa-miR-323a-3p
- hsa-miR-382-5p
- hsa-miR-6835-3p
